GO term: sequence-specific DNA binding
Species: Gallus gallus
Database: Gene Ontology annotations
Description: Binding to DNA of a specific nucleotide composition, e.g. GC-rich DNA binding, or with a specific sequence motif or type of DNA e.g. promotor binding or rDNA binding.
Identifier: GO:0043565
Synonyms: sequence specific DNA binding
Parent terms: is a DNA binding
Child terms with annotated genes: methyl-CpG binding (17); telomeric repeat DNA binding (32); unmethylated CpG binding (3); sequence-specific single stranded DNA binding (9); sequence-specific double-stranded DNA binding (905)
Aspect: molecular function
Further genes annotated only to more specific terms: 639
Evidence codes: IBA biological aspect of ancestor; IDA direct assay; IEA electronic annotation; IMP mutant phenotype; ISA sequence alignment; ISS sequence or structural similarity; NAS non-traceable author statement

Genes annotated directly (17):
- BCL6 (BCL6 transcription repressor): enables, IEA; ISS PMID:15577913; ISS PMID:15659391
- EGR1 (early growth response 1): enables, ISS; ISA PMID:9501495
- GLI2 (GLI family zinc finger 2): enables, ISS
- HHEX (hematopoietically expressed homeobox): enables, IDA PMID:1360645
- HIF1A (hypoxia inducible factor 1 alpha subunit): contributes to, IEA | enables, IEA
- HSF1 (heat shock transcription factor 1): enables, IDA (part of response to heat) PMID:10504401; IEA; ISS
- HSF3 (heat shock factor protein 3): enables, IDA (part of response to heat) PMID:10504401; IDA (part of response to heat) PMID:24055475; IEA
- MAFK (MAF bZIP transcription factor K): enables, ISS
- NEUROD1 (neuronal differentiation 1): contributes to, IEA | enables, IEA
- NR2F2 (nuclear receptor subfamily 2 group F member 2): enables, IDA (occurs in spinal cord) PMID:8119130; IEA
- Pou5f3 (POU domain class 5 transcription factor 3): enables, IDA PMID:17827181
- RAG1 (recombination activating 1): enables, IEA; IBA; ISS
- SKI (SKI proto-oncogene): enables, IMP PMID:9927733
- SKIL (SKI like proto-oncogene): enables, IMP PMID:9927733
- SOX14 (SRY-box 14): enables, IDA PMID:10473124
- SOX2 (SRY-box 2): enables, IDA PMID:7628452
- SOX21 (SRY-box 21): enables, IDA PMID:10473124

Genes annotated directly: enables, IEA (330):
GATA2, NFE2L2, FOXA1, NR4A2, LOC121107767, ZNF302, ETV4, HOXA1, A0A8V0X735, FEZF1, A0A8V0YNK0, FOXJ2, IRF2, SOX7, MEIS1, DMRT1, ATF7, FOXP1, A0A3Q3B2P0, CREB3L3, HOXB13, PRDM5, CREB5, A0A8V0ZQH1, FOXK1,
LONP1, STAT6, ETV1, ESR1, RARB, GATAD1, IRF1, PKNOX1, FERD3L, PKNOX2, TFAP4, JUN, A0A8V0YFC0, POLRMT, A0A8V0XBV1, ZNF76, PAX7, POU4F2, ATF6B, GATA6, FEZF2, CEBPG, TP53BP1, ZBTB49, ZNF711,
LOC112531075, ZBED1, HNRNPU, ISX, HSF4, A0A8V0X7W3, GMEB2, POU3F2, LOC121107540, NR2C2, LHX2, GRHL3, E2F2, CEBPA, HNF4A, BPTF, GSC2, E2F6, THRA, NR5A2, LOC121108665, MYF5, ZNF7L, NFATC2, GRHL1,
SUZ12, A0A8V0YIC8, IKZF3, NR2E1, ZBTB33, TRPS1, LOC121107768, THRB, SATB1, A0A8V0WZZ8, CEBPD, PBX1, NR3C1, NR4A1, FOXE3, CEBPB, SRF, CLOCK, A0A8V0XX09, ETV7, NFKB1, MSX1, MEF2A, CREB1, FOXM1,
FOXI1, TSNAX, HSFX4, MSX2, NR2F6, ELF3, LOC101748352, NR5A1, LOC419888, BCL2, ATF1, IRX2, A0A8V1ADP3, NR3C2, ETS1, NR1H4, FOXN4, A0A8V0YYM3, A0A8V0YKD7, MEIS2, IRF11, PPARD, ATOH1, DMRTB1, LOC107051255,
POU1F1, TBX2, WHSC1, FOXA2, SOX9, SIX5, FOXJ1, BCL11B, MTA2, GCM2, CXXC5, ZBTB48, PGR, GATA3, IRF4, PRDM16, ESR2, MAF, CREB3L1, BATF3, HEYL, LOC112530140, GLI3, STAT3, ASCL1,
CCDC160, CREB3L2, POU3F4, CUX1, ETV6, ATF2, HAND1, PPARG, SHOX, FOXI3, SREBF1, DMRTA2, NR1I3, LOC112532818, ALX1, E2F3, NR2C1, MTA1, ZNF131, HOXD1, MAFA, A0A8V0ZYL9, ELK4, THAP6, RORC,
PLAGL2, NKX3-1, ELK3, EHF, TBXT, LHX4, NR1H3, ASCL2, SPDEF, RORA, RORBL, GRHL2, GATAD2A, IRF5, FOXD1, FOXE1, PRDM1, RARA, PAX6, IRX1, ZNF423, FOXN2, FOXG1, MAFF, GABPA,
ETV3, LOC101748577, NFYB, HNF4beta, AR, SIRT3, RBPJ, ETS2, ZGPAT, SOX8, NKX2-2, FEV, SIX3, ESRRB, FOXL1, BACH2, TBX21, PRDM2, FOXN3, HSFX5, RORB, A0A8V0ZF74, NKX6-2, FOXP4, TSN,
BATF, CREM, NR1D1, PPARA, A0A8V0YFC9, ATF4, ARID5A, A0A8V0X683, A0A8V0XN14, SPIC, FOXO1, MEOX2, ISL1, HIC1, FOXD3, CUX2, FOXP2, SPI1, ESRRG, NR1D2, GATAD2B, VDR, MYOD1, PROX1, EGR3,
BACH1, XBP1, DMRT2, HSFX2, A0A8V0YHD2, GATA4, TCF7L2, SOX1, SP4, HLF, ZNF410, NR6A1, ZBTB18, PTF1A, FOXN1, A0A8V0X8G5, A0A8V0YT17, GATA5, CTCF, LOC121107769, HOXB1, NR2F1, FOXO6, FOXL2, LHX3,
NFYA, FOXQ1, EOMES, ERG, POU2F1, REST, TERF1, CREB3L4, FOXB1, POU3F3, NKX2-5, ETV5, CDX2, NKX6-3, GATA1, HESX1, HSF2, LOC427656, TRIM24, WT1, ELF5, ELF1, GSX1, E2F1, POU4F3,
LOC777082, FOXK2, PLAGL1, HOXB2, HAND2, HNF4G, FOXO4, NR2E3, IKZF4, ETV3L, JDP2, RXRG, HSF5, NR4A3, GMEB1, FLI1, LOC121108667, RFX5, YY2, RXRA, ZIC3, ELF2, NFILZ, ARNT, MYOG,
RERE, HSFX6, MTA3, IRF6, A0A8V0X0F5

Genes annotated directly: enables, IEA; ISS (5):
GLI1 TBX3 ZBTB14 POU4F1 TBX5

Genes annotated directly: enables, IBA; IEA (5):
- CSRNP2 (cysteine and serine rich nuclear protein 2)
- CSRNP1 (cysteine and serine rich nuclear protein 1)
- ZNF148 (zinc finger protein 148)
- HLX (H2.0 like homeobox)
- CHCHD2 (coiled-coil-helix-coiled-coil-helix domain containing 2)

Genes annotated directly: enables, IBA (9):
JMJD4, MYBBP1A, MYRF, MYRFL, RAG2, SNAPC1, ZBTB41, ZNF451, ZNF646

Complexes and other annotated entities (1):
- RXRalpha-TRalpha nuclear hormone receptor complex: enables, NAS PMID:1310350
